Organism: Homo sapiens
Source: Rat Genome Database disease ontology annotations
Evidence codes: IAGP association of genotype and phenotype

Genes annotated directly (1):
- KIF14 (kinesin family member 14): IAGP from ClinVar; IAGP from OMIM; IAGP from ClinVar PMID:25741868; 2 more

Disease: primary autosomal recessive microcephaly 20
A primary autosomal recessive microcephaly that has material basis in homozygous or compound heterozygous mutation in the KIF14 gene on chromosome 1q31.
Identifier: DOID:0051031
Synonyms: MCPH20
Parent terms: is a autosomal recessive primary microcephaly
